Organism: Mus musculus
Source: Gene Ontology annotations
Aspect: molecular function
Evidence codes: IBA biological aspect of ancestor; IEA electronic annotation; ISO sequence orthology; ISS sequence or structural similarity

Genes annotated directly (3):
- Epx: enables, IEA
- Lpo (lactoperoxidase): enables, ISS; IBA; IEA; ISO
- Mpo (myeloperoxidase): enables, IEA

GO term: thiocyanate peroxidase activity
Catalysis of the reaction: thiocyanate + H2O2 + H+ = hypothiocyanous acid + H2O.
Identifier: GO:0036393
Parent terms: is a peroxidase activity
